microRNA set: PRR12
Species: Homo sapiens
Database: miEAA, NPInter mature

microRNAs (20):
hsa-miR-1197, hsa-miR-1200, hsa-miR-1224-3p, hsa-miR-1268a, hsa-miR-1275, hsa-miR-16-1-3p, hsa-miR-194-3p, hsa-miR-29c-3p, hsa-miR-3120-3p, hsa-miR-3121-3p, hsa-miR-3153, hsa-miR-3180-3p, hsa-miR-3197, hsa-miR-329-3p, hsa-miR-362-3p, hsa-miR-544b, hsa-miR-615-3p, hsa-miR-744-3p, hsa-miR-765, hsa-miR-874-3p
